# peroxisomal membrane

Organism: Sus scrofa
Source: Gene Ontology annotations
Aspect: cellular component
Evidence codes: IBA biological aspect of ancestor; IEA electronic annotation; ISS sequence or structural similarity

The lipid bilayer surrounding a peroxisome.

Genes annotated directly (5):
- ABCD2 (ATP binding cassette subfamily D member 2): is active in, IBA; IEA | located in, IEA
- ABCD4 (ATP binding cassette subfamily D member 4): is active in, IBA
- HMGCR (3-hydroxy-3-methylglutaryl-CoA reductase): is active in, IBA | located in, IEA; ISS
- PEX6 (peroxisomal biogenesis factor 6): is active in, IBA; IEA | located in, IEA
- PXMP2 (peroxisomal membrane protein 2): is active in, IBA

Genes annotated directly: located in, IEA (15):
- ACBD5 (acyl-CoA binding domain containing 5)
- TRIM37 (tripartite motif containing 37)
- NBR1 (NBR1 autophagy cargo receptor)
- ATAD1 (ATPase family AAA domain containing 1)
- PEX26 (peroxisomal biogenesis factor 26)
- PEX11B (peroxisomal biogenesis factor 11 beta)
- PNPLA8 (patatin like phospholipase domain containing 8)
- PJVK (pejvakin)
- SYT7 (synaptotagmin 7)
- CAT (catalase)
- DECR2 (2,4-dienoyl-CoA reductase 2)
- MAVS (mitochondrial antiviral signaling protein)
- RAB8B (RAB8B, member RAS oncogene family)
- TMEM35A (transmembrane protein 35A)
- DHRS7B (dehydrogenase/reductase 7B)

Genes annotated directly: is active in, IBA | located in, IEA (17):
- ABCD1 (ATP binding cassette subfamily D member 1)
- ABCD3 (ATP binding cassette subfamily D member 3)
- FAR1 (fatty acyl-CoA reductase 1)
- FAR2 (fatty acyl-CoA reductase 2)
- FIS1 (fission, mitochondrial 1)
- GNPAT (glyceronephosphate O-acyltransferase)
- PEX1 (peroxisomal biogenesis factor 1)
- PEX10 (peroxisomal biogenesis factor 10)
- PEX11A (peroxisomal biogenesis factor 11 alpha)
- PEX11G (peroxisomal biogenesis factor 11 gamma)
- PEX12 (peroxisomal biogenesis factor 12)
- PEX14 (peroxisomal biogenesis factor 14)
- PEX16 (peroxisomal biogenesis factor 16)
- PEX19 (peroxisomal biogenesis factor 19)
- PEX2 (peroxisomal biogenesis factor 2)
- PEX3 (peroxisomal biogenesis factor 3)
- SLC25A17 (solute carrier family 25 member 17)

Identifier: GO:0005778
Synonyms: peroxisome membrane
Parent terms: is a microbody membrane; part of peroxisome
